Relations of Homo sapiens HPCAL4 in MSigDB transcription factor motif sets, through Pathway Commons

HPCAL4 has its expression controlled by ESR1; ESRRA; HIF1A; JUN; MAX; MAZ; MYC; NKX2-1; NR1H3; PAX4; PITX2; POU2F1; POU3F2; RFX1; SP1; TCF3; TEF; ZEB1.